GO term: positive regulation of interleukin-4 production
Species: Rattus norvegicus
Database: Gene Ontology annotations
Description: Any process that activates or increases the frequency, rate, or extent of interleukin-4 production.
Identifier: GO:0032753
Synonyms: positive regulation of IL-4 production; up regulation of interleukin-4 production; up-regulation of interleukin-4 production; upregulation of interleukin-4 production
Parent terms: is a positive regulation of cytokine production; is a regulation of interleukin-4 production
Regulates: positively regulates interleukin-4 production
Aspect: biological process
Evidence codes: IEA electronic annotation; ISO sequence orthology; ISS sequence or structural similarity

Genes annotated directly (3):
- Cd1d1 (CD1d1 molecule): acts upstream of or within, ISO | involved in, IEA
- Cebpb (CCAAT/enhancer binding protein beta): involved in, ISS; IEA; ISO
- Slc7a5 (solute carrier family 7 member 5): acts upstream of, ISO

Genes annotated directly: involved in, ISO (6):
RT1-A2 Il33 Havcr2 Lgals5 Il1rap Icoslg

Genes annotated directly: involved in, IEA; ISO (4):
Irf4, Nlrp3, Rara, Tnfsf4

Genes annotated directly: acts upstream of or within, ISO (7):
Cd3e, Epx, Foxp3, Gata3, Il20rb, Prg2, Sash3

Genes annotated directly: involved in, ISS; ISO (7):
Cd28 Cd40lg Fcer1g Prkcq Prkcz Syk Zp3
